Organism: Mus musculus
Source: Enrichr library Allen Brain Atlas
Set type: genes expressed above or below the brain average in a brain structure
Resource: http://www.brain-map.org/

Up-regulated or higher (301):
Eif5a2, Wdr81, Atic, Gpr75, Rab32, Gba1, Hoxa2, Wnt10b, Taf5, Dpysl4, Slc6a16, Ankrd35, Nsdhl, Nucb1, Hlx, Aanat, Pikfyve, Ccdc34, Cabyr, Bean1, Sack1e, Hoxc4, Asb14, Pcyt1b, Lims1,
C16ORF62, Cast, Eif3f, Pax8, Nrg3, Cda, Klhl15, Mettl15, Lrrc27, Ino80d, Klhl24, Tyms, Asah2, Awat1, Rassf4, Fgfr4, Nod1, Eps8l1, Pou4f1, Tbx15, C16ORF13, Umodl1, C7ORF31, Or13g1, Atp1b4,
Myb, Adam19, Abca7, Ubr1, Dmp1, Stk31, Dbh, Slurp1, Zfp341, Lrrc8c, Kcp, Psma8, Aif1, Gsr, Cln8, Zfp618, St8sia4, Slc18a3, Zfp511, Ghrh, Ddt, S1pr3, Grb7, Tmprss5, Jak3,
Hectd3, Casp14, Prrx2, Snx8, Sgpp1, Olig3, Kbtbd3, Gtf3a, Thtpa, Kiss1, C12ORF65, M6pr, Exosc1, Gyg1, SIGLEC8, ERVFRD-1, Dnajc5b, Tmem43, Folr2, Ptger4, Egf, Unc93a, Tigd4, Plxna3, Cd151,
Gpx2, Sync, Gfus, Kcnj14, Prss37, Gpha2, Siah3, Dnmt3a, Kcnj13, Tas1r3, Dctd, Baz2b, Ar, Xpnpep2, P2ry14, C9ORF173, Dtd1, Ankrd55, ZNF519, Scn9a, Or2t6, Lrriq4, Engase, Pam16, Dcun1d4,
Ildr1, Bpifa3, Hcrtr2, Tshb, Lamtor2, Fam170a, Abhd10, Slbp, Grin3b, Trim72, ZNF408, Armcx5, Kdm5d, Lrsam1, Atp9b, Prodh2, Nkrf, Pigx, Plcd4, Tubb1, C11ORF73, Scaper, Slc38a4, Hars2, Cops9,
Traf3, Sit1, Klf1, Anxa2, Slc11a2, Fam170b, Gbx2, Nox1, Ncoa4, Sox9, Elf4, Calcb, Lipe, Mrpl10, Agpat3, TAS2R1, Irak1bp1, Lrrc34, Rbms1, Esyt1, Acly, Cndp1, C10ORF2, Vsx2, Angptl6,
Nodal, Ufc1, Ly75, Mrpl22, Cdca4, Ldlr, Srprb, Gpr183, F11, Rpp30, Slc22a15, Fggy, Kcna7, Abcc2, Ttc34, Pcdhga2, Galnt12, Nol7, Parp16, Pou4f3, Slc24a5, Etv3, Urb2, Ly6g6d, Gemin5,
Spint4, Adamts3, Il12rb1, Cpt1a, Pax7, Slc4a8, Dipk1a, Tsc22d4, Pigo, Aqp1, Itgax, LOC100505478, Klhl8, Eif1b, Iho1, Dnajb7, Hspb1, Cnot6, Dnai7, Tacr2, Msgn1, Sycp3, Zcwpw1, Lgals1, Mtap,
Ndufaf2, Clec11a, Wnt8b, Hibch, Msh2, Hmx1, Col14a1, Prkaa1, Ptpn18, Spdya, Itpr3, Wnt4, SERPINA3, Dusp28, Kcnk18, Mmel1, Nod2, Ppip5k2, Nrf1, Tmc4, Pcnx3, Aqp9, Anxa4, Palb2, Frs3,
Ing1, Gem, Sacm1l, Gne, Hars1, Cyp7a1, Mrpl19, Hoxd10, Glra4, Setbp1, Slco1c1, Vrtn, Apcs, Tcfl5, Rnd2, Lipt2, Slc27a2, Or13a1, Ociad1, Yars1, Stk32a, Nfe2l2, Rgsl1, Wnt2b, Wdfy4,
Ccdc61, Or10j5, Kat5, Wdr70, Ano2, Msto1, Pdlim2, Lyzl6, Exog, Tnfrsf1a, Ak8, Casp8ap2, Capn1, Abtb2, Adamts10, Jkamp, Gsdmd, Gpr157, Tbx21, Fbxo17, Rpp14, P2rx6, Myc, H3c8, Ttbk2,
Blmh

Down-regulated or lower (300):
1700024G13Rik, Acot2, Agap2, Agbl5, Ahsa1, Alas1, Aldh3a2, Anapc16, Anks4b, Anpep, Ap3m2, Api5, Apip, Aqp3, Araf, Arg2, Armc5, Atf7ip, Atg13, Barhl2, Baz1b, Bbs9, Bcap29, Bex4, Blk,
Blnk, Btg2, C10ORF54, C1ORF95, C1qa, C1qc, C6ORF62, Ca4, Cabp5, Camk2a, Cbx7, Ccin, Ccn1, Ccnl2, Cd37, Cd47, Cdh11, Cdk17, Cdk5r2, Cdk7, Celf2, Celf3, Chd3, Cilk1, Cnot10,
Cpne5, Cpne7, Cpox, Cryzl1, Csf1r, Csmd1, Ctsa, Ctxn1, Cul4b, Cxcl14, Cybb, Cyp46a1, Dcaf12l2, Deaf1, Dgat2, Dgcr8, Dgkg, Dlk2, Dscam, E2f1, E2f3, Eef1g, Efna1, Efna2, Egr1,
Ehd2, Eif4ebp1, Elmo2, Enox1, Eps8l2, Ereg, Esco1, Etv5, F2rl1, FAHD2B, Fbh1, Fgf14, Fkbp1a, Flcn, Flot1, Fos, Foxm1, Fubp1, Fxn, Fyn, Fzd3, Gabra1, Gas7, Gdf6, Gga1,
Galt, Gja1, Gldc, Gnat2, Gpr146, Gria2, Grik2, Grin2b, Grk3, Grm7, Gsg1, Hacl2, Herc1, Hmg20a, Hmgn1, Hnrnpu, Hpcal4, Icos, Iffo2, Ifitm3, Ift38, Igfbp5, Il10rb, Il17b, Itm2b,
Itm2c, Itpr1, Jph4, Jund, Kalrn, Kcnf1, Kcnip3, Kcnj9, Kctd11, Kdm3a, KIAA1211L, KIAA1324, KIAA1598, Klf4, Klf5, Kri1, Leng8, Lhx9, Lonrf3, Lrrn3, Lrrtm1, Lsm11, Luc7l3, Macroh2a1, Malt1,
Man1a2, Marveld1, Mast3, Mat2a, Matr3, Med29, Mettl25b, Mettl8, Mlf2, Mlph, Mov10, Mpp2, Mprip, Mri1, Msl1, Myt1l, Naa35, Ncoa3, Ndufb11, Nedd4l, Nedd8, Neu3, Nnat, Nono, Nr2f1,
Nucks1, Nxph3, Oaf, Olah, Osbpl3, Oxct1, P3h3, Pank1, Parp8, Pcdh1, Pcdhga10, Pcdhga12, Pcdhga8, Pcmtd2, Pdx1, Pdzd4, Pes1, Pgls, Phc1, Pigyl, Pim1, Pkm, Plk2, Polr3f, Ppic,
Ppp6r2, Pprc1, Pkd1, Prr14, Prrc2a, Psmd3, Pten, Ptprn2, Pum2, Rac1, Rapgefl1, Rarg, Rbm14, Rcn3, Rdh16, Rhbdl1, Rims3, Rin1, Rln1, Rnase13, Rnasek, Rnf114, Rnf180, Rorb, Rpn2,
Rps15, Rps3, Sar1a, Sdc3, Sdccag8, Sdhc, Senp3, Sergef, Setd3, Setd4, Sh2d5, Shisa7, Sidt2, Six2, Six3, Slc13a5, Slc16a11, Slc16a13, Slc17a9, Slc25a23, Slc46a3, Slc6a1, Slc7a11, Smpd4, Snai1,
Snd1, Snrnp70, Snx15, Sobp, Srpx, Srpx2, Ssbp4, Ssh3, Ssr3, Sstr1, St8sia2, Sulf2, Sumo2, Syngap1, Syt1, Tafa3, Tecpr1, Tef, Tmbim6, Tmc8, Tmeff2, Tmem132a, Tmem164, Tnrc6b, Top2b,
Trafd1, Tram1, Trank1, Tril, Tsnax, Tspyl1, Ttyh1, Tub, Ube2h, Unc13b, Utp23, Vmac, Vopp1, Vps33a, Wdr5, Wipi1, Wnt2, Xpo1, Zbtb2, Zc3h10, Zfand6, Zfp207, Zmynd11, ZNF644, ZNF7

Gene list: Medulla, motor related
